Organism: Homo sapiens
Source: Enrichr library Azimuth Cell Types 2021
Set type: marker genes of a cell type
Resource: https://azimuth.hubmapconsortium.org/

Genes (10):
KCNH5, LRRC7, COL22A1, FNBP1L, MED8, IL1RAPL2, TAFA2, NPFFR2, RXFP1, RORB

Gene list: RORB+ MED8+ Layer 5 Glutamatergic Neuron CL0000679
